Kinase: Src iso1/Src
Species: Mus musculus
Database: PTMsigDB
Category: kinase substrate sites curated by PhosphoSitePlus

Substrates and sites (45):
- Akt1 (Akt serine/threonine kinase 1): Y315; Y326
- App (amyloid beta precursor protein): Y682
- Arhgef7 (Rho guanine nucleotide exchange factor): Y755
- Asap1 (ArfGAP with SH3 domain, ankyrin repeat and PH domain1): Y308
- Bcar1 (breast cancer anti-estrogen resistance 1): Y668
- Cav1 (caveolin 1, caveolae protein): Y14
- Cdh2 (cadherin 2): Y884; Y852
- Ctnnb1 (catenin beta 1): Y86; Y654
- Ctnnd1 (catenin delta 1): Y228; Y302; Y296; Y112; Y280; Y291; Y96; Y257
- Cttn (cortactin): Y421; Y482; Y475; Y466
- Dab1 (disabled 1): Y220
- Dag1 (dystroglycan 1): Y890
- Dnajb4 (DnaJ heat shock protein family (Hsp40) member B4): Y172
- Efnb1 (ephrin B1): Y328; Y323
- Egfr (epidermal growth factor receptor): Y871
- Emd (emerin): Y75; Y96
- Ezh2 (enhancer of zeste 2 polycomb repressive complex 2 subunit): Y696
- Grin2b (glutamate receptor, ionotropic, NMDA2B (epsilon 2)): Y1472
- Igf1r (insulin-like growth factor I receptor): Y974; Y981; Y1167; Y1163; Y1352; Y1168
- Kcnj3 (potassium inwardly-rectifying channel, subfamily J, member 3): Y12
- Khdrbs3 (KH domain containing, RNA binding, signal transduction associated 3): S15
- Mtss1 (MTSS I-BAR domain containing 1): Y397; Y398
- Nectin2 (nectin cell adhesion molecule 2): Y505
- Ngef (neuronal guanine nucleotide exchange factor): Y177
- Oprm1 (opioid receptor, mu 1): Y336
- Plcg1 (phospholipase C, gamma 1): Y783
- Plekhf1 (pleckstrin homology and FYVE domain containing 1): Y208; Y268
- Prdx1 (peroxiredoxin 1): Y194
- Prkcd (protein kinase C, delta): Y187; Y332; Y311; Y155
- Ptk2 (PTK2 protein tyrosine kinase 2): Y407; Y576; Y397; Y577
- Ptk2b (PTK2 protein tyrosine kinase 2 beta): Y881; Y402; Y580
- Ptpra (protein tyrosine phosphatase receptor type A): Y825
- Pxn (paxillin): Y118; Y31
- Raf1 (Raf1 proto-oncogene, serine/threonine kinase): Y341
- Robo3 (roundabout guidance receptor 3): Y1019
- Rock2 (Rho-associated coiled-coil containing protein kinase 2): Y722
- Spry2 (sprouty RTK signaling antagonist 2): Y55
- Src (src proto-oncogene, non-receptor tyrosine kinase): Y424
- Stat3 (signal transducer and activator of transcription 3): Y705
- Stxbp1 (syntaxin binding protein 1): Y473
- Tlr3 (toll-like receptor 3): Y760
- Trip6 (thyroid hormone receptor interactor 6): Y55
- Ugcg (UDP-glucose ceramide glucosyltransferase): Y132
- Vim (vimentin): Y61; Y117; Y53
- Zdhhc3 (zinc finger, DHHC domain containing 3): Y297; Y295
